Organism: Rattus norvegicus
Source: miEAA, GO Annotations indirect mature

microRNAs (6):
rno-miR-499-5p, rno-miR-15b-5p, rno-miR-181d-3p, rno-miR-1-3p, rno-miR-195-5p, rno-let-7a-5p

microRNA set: G2/M transition of mitotic cell cycle (GO:0000086)
